Phenotype: increased histone H3-K9 dimethylation at silent mating-type cassette during vegetative growth
Species: Schizosaccharomyces pombe
Database: PomBase single-locus phenotype annotations
Description: A cellular process phenotype observed in the vegetative growth phase of the life cycle in which the dimethylation of lysine at position 9 of histone H3 in silent mating-type cassettes occurs to a greater extent than normal.
Identifier: FYPO:0006987
Synonyms: increased histone H3 K9 dimethylation at silent mating-type cassette during vegetative growth; increased histone H3-K9 dimethylation at mating-type region heterochromatin during vegetative growth; increased histone H3K9 dimethylation at silent mating-type cassette during vegetative growth; increased histone H3K9me2 at silent mating-type cassette during vegetative growth; increased histone lysine H3 K9 dimethylation at silent mating-type cassette during vegetative growth; increased silent mating-type cassette histone H3-K9 dimethylation during vegetative growth
Parent terms: is a increased histone H3-K9 dimethylation during vegetative growth; is a abnormal histone methylation at silent mating-type cassette during vegetative growth

Genes whose perturbation gives this phenotype (4):
- alp13 (Clr6 histone deacetylase complex, chromodomain subunit Alp13/Eaf3): alp13delta (deletion, Chromatin immunoprecipitation experiment) PMID:17450151
- clr6 (class 1 histone deacetylase Clr6): clr6-1 (amino_acid_mutation, Not assayed or wild type, Chromatin immunoprecipitation experiment) PMID:17450151
- leo1 (RNA polymerase II-associated Paf1 complex protein Leo1): leo1delta (deletion, Chromatin immunoprecipitation experiment) PMID:26518661
- set1 (histone H3-K4 methyltransferase Set1): set1delta (deletion, Chromatin immunoprecipitation experiment) PMID:35908934
